Organism: Danio rerio
Source: FishEnrichr library GO Biological Process 2018
Set type: genes annotated to a Gene Ontology biological process

Genes (52):
adap2 alcama atp1a2a bbs4 bbs5 bbs7 bmpr2a bmpr2b cacna1c cenpf chd7 cxxc5a dharma dhrs9 dnaaf1 dnaaf11 dnaaf19 fabp3 fzd2 gata4 gdf3 glis2b gpr22a has2 lmo7b
lrrc10 meis1b mkks ndrg4 ntn1a nucleolin pak1 pkd2 popdc2 prickle1a prrx1a rad21a rp2 scn12aa skia skib slc8a4a smad5 smo tafazzin tbx5a tbx5b trib3 ttc8 wnt11
wtip zfpm1

Gene set: nek8
